Organism: Homo sapiens
Source: Harmonizome dataset GO Biological Process Annotations 2015
Set type: biological process

Genes (150):
PSMA6, PSMD8, POLE2, PSMC6, ORC1, CDK1, PCNA, PIM2, PKMYT1, PSMD11, PSMD13, CUL5, CDK3, GSPT1, PSMD1, CCNA1, PSMB7, PSMB5, RPS27A, GPR132, PSMD3, MCM10, PSMC2, PSMA1, PLK3,
CDT1, IQGAP3, CDCA5, CDC7, CDK6, PSMD12, ORC3, USP37, CDC34, CDKN2C, ACVR1B, CDK4, MYB, PSMD10, PRIM2, MNAT1, PSMD14, RPS6KB1, RB1, BCAT1, PSMA2, EIF4E, PSMC1, PSMA4, MCM6,
MCM3, HINFP, PPP6C, POLA1, PSMB2, PPP3CA, PSMD5, RHOU, PSMD4, PSMB6, PSMB1, SKP2, CAMK2G, PSME2, CCND1, CDKN1A, PLK2, PSMB8, RBBP8, PHF8, PPAT, POLE, CUL4A, CDK2, ACVR1,
CAMK2A, UBC, ITGB1, PSMA3, CAMK2B, EIF4EBP1, MCM7, INHBA, PSMB10, PSMC5, NFATC1, CDKN2A, WEE1, MCM5, CDC45, MCM8, PSME3, FBXO5, CACUL1, ORC5, LATS2, TYMS, PRIM1, CDC6, MCM4,
ORC2, MCM2, CUL3, TFDP1, E2F1, PSMF1, PSMD7, CDKN1B, PSMD2, ORC6, CUL1, ORC4, CDC25A, TFDP3, RPA3, PSMC4, PSMD9, RPA1, DBF4, CUL2, POLA2, PSMD6, PSMB9, CDKN3, TRIM71,
CCNB1, CRLF3, RRM2, ID4, PSME1, PSMA7, CCNE1, CCNH, UBA52, RPA4, RPA2, PSMB3, RCC1, PSMC3, PSMA5, CKS1B, CDK7, CCNE2, PSMB4, UBB, RPS6, SPDYA, SKP1, DHFR, CDKN2D

Set: cell cycle g1/s phase transition
The cell cycle process by which a cell in G1 phase commits to S phase. (Gene Ontology, GO_0044843)
Link: http://amigo.geneontology.org/amigo/term/GO:0044843
